# neuronal action potential

Organism: Xenopus laevis
Source: Gene Ontology annotations
Aspect: biological process
Evidence codes: ISS sequence or structural similarity

An action potential that occurs in a neuron.

Genes annotated directly (1):
- kcna2.L (potassium channel, voltage gated shaker related subfamily A, member 2 L homeolog): acts upstream of or within, ISS

Identifier: GO:0019228
Parent terms: is a action potential; part of transmission of nerve impulse
